Nfib (nuclear factor I/B) (part 3 of 4)
Mus musculus, UniBind robust binding sites

Method: ChIP-seq peaks with a well-placed motif match, within 1000 bases of a transcription start site; from most of the collection's experiments

Genes with a site, most supported first, continued:
Rnd3, 1700057H21Rik, Gm13492, Rbm43, Cacnb4, Fmnl2, Arl6ip6, Prpf40a, Nr4a2, ENSMUSG00000084938, 4930555B11Rik, Acvr1, Upp2, Pkp4, Ccdc148, Dapl1, Tanc1, Cd302, Itgb6, Rbms1, Psmd14, Grb14, Cobll1, ENSMUSG00000086881, Scn3a,
Ttc21b, Stk39, ENSMUSG00000109667, Cers6, Dhrs9, Bbs5, Fastkd1, Ppig, Phospho2, Cfap210, Mettl5, ENSMUSG00000085735, Gm13633, Dync1i2, Slc25a12, Metap1d, Dlx2, ENSMUSG00000064263, Itga6, Pdk1, Gm13746, ENSMUSG00000086231, Cdca7, Sp3os, Sp3,
Ola1, Scrn3, Cirsr, Gpr155, ENSMUSG00000087176, Atf2, Atp5mc3, ENSMUSG00000084791, Lnpk, ENSMUSG00000087205, Hoxd1, Mtx2, Gm14427, Gm13652, Hnrnpa3, Gm24574, Agps, Prkra, Sestd1, Cwc22, Ube2e3, Itga4, Itprid2, Dnajc10, Zc3h15,
Itgav, Fam171b, Ctnnd1, Zdhhc5, Clp1, ENSMUSG00000097187, Slc43a1, Cnot12, Fads2b, Ptprj, Fnbp4, Kbtbd4, Ndufs3, Celf1, Psmc3, Gm13778, Madd, Acp2, ENSMUSG00000086206, Ddb2, Pacsin3, Arfgap2, Arhgap1, Zfp408, Harbi1,
Atg13, Ambra1, Dgkz, Creb3l1, ENSMUSG00000087018, Phf21a, Large2, Pex16, Slc35c1, Prdm11, Trp53i11, Tspan18, Cd82, Ext2, Accs, Alkbh3, Hsd17b12, ENSMUSG00000075020, Ttc17, 2810002D19Rik, Api5, Commd9, ENSMUSG00000085417, Ldlrad3, Cat,
Abtb2, Caprin1, Cd59b, Cd59a, Hipk3, Cstf3, Tcp11l1, Depdc7, Qser1, Eif3m, Rcn1, Elp4, Immp1l, ENSMUSG00000074981, Kif18a, Bdnf, Ccdc34, Muc15, Katnbl1, Gm22676, Fmn1, ENSMUSG00000085448, Scg5, Arhgap11a, ENSMUSG00000099470,
Spred1, Fam98b, Rasgrp1, Gm28183, Gm36979, Gm13986, Bmf, Pak6, Ccdc9b, Ivd, Chst14, Ccdc32, Rad51, Gchfr, Gm14137, Spint1, Dll4, Gm14207, Chac1, Chp1, Exd1, Nusap1, Oip5, Ltk, Tyro3,
Mapkbp1, Ehd4, Tmem87a, Ganc, Zfp106, Haus2, Lrrc57, Stard9, Cdan1, AV039307, Ttbk2, Tmem62, ENSMUSG00000105465, Ccndbp1, Tgm5, Gm23858, Tubgcp4, Zscan29, Ppip5k1, Ckmt1, Pdia3, Catsper2, Ell3, Serf2, Hypk,
Serinc4, Mfap1b, Spg11, B2m, Trim69, Sord, Duoxa2, Duox2, Duoxa1, Duox1, ENSMUSG00000081219, Sqor, Dut, Cep152, Shc4, Eid1, Secisbp2l, Dtwd1, Fam227b, Usp8, Usp50, Trpm7, Sppl2a, Ncaph, Itpripl1,
Ciao1, Tmem127, Stard7, ENSMUSG00000103957, Prom2, Zfp661, Mtln, Anapc1, Mertk, Tmem87b, ENSMUSG00000092719, Zc3h8, Ttl, ENSMUSG00000087151, Chchd5, Slc20a1, Gm56350, Ckap2l, Gm14023, ENSMUSG00000086637, Sirpa, Stk35, Snrpb, Nop56, Idh3b,
Vps16, Pced1a, Mrps26, 4930473A02Rik, Ubox5, Fastkd5, Itpa, Slc4a11, Dnaaf9, Cenpb, Spef1, Cdc25b, Mavs, Prnp, Prn, Shld1, Chgb, Mcm8, Trmt6, Crls1, Gm14104, Fermt1, ENSMUSG00000098578, ENSMUSG00000086650, Bmp2,
Tmx4, Ankef1, Mkks, Slx4ip, Gm56450, Btbd3, Ism1, ENSMUSG00000085071, Tasp1, Ndufaf5, Esf1, Macrod2, Flrt3, Kif16b, Kif16bos, Snrpb2, Rrbp1, Gm11687, Ovol2, ENSMUSG00000084837, Kat14, Pet117, Zfp133-ps, Polr3f, Dzank1,
Rbbp9, Smim26, Cfap61, Insm1, Kiz, Xrn2, Nxt1, Cstdc2, Cst3, Zfp120, 3300002I08Rik, Zfp442, Apmap, Acss1, E130215H24Rik, Entpd6, Pygb, Fkbp1a, ENSMUSG00000087433, Snph, Fam110a, Scrt2, Srxn1, Tbc1d20, Rbck1,
Trib3, Sox12, 6820408C15Rik, Zcchc3, Mcts2, Bcl2l1, Tpx2, Dusp15, Pdrg1, Tm9sf4, Tspyl3, Kif3b, Asxl1, 2500004C02Rik, Commd7, Dnmt3b, ENSMUSG00000079000, Mapre1, Efcab8, Cbfa2t2, Actl10, E2f1, Pxmp4, Rpl5-ps2, Raly,
Eif2s2, Ahcy, ENSMUSG00000109877, 2310005A03Rik, Map1lc3a, Pigu, Mir695, Trp53inp2, Ggt7, ENSMUSG00000085317, Gss, ENSMUSG00000085010, Trpc4ap, Edem2, Procr, Mmp24os1, Sack1c, Uqcc1, Gm15557, Cpne1, Rbm12, Gm28036, Gm14225, Epb41l1, Dlgap4,
4930405A21Rik, Myl9, Rab5if, 5430405H02Rik, Dsn1, Samhd1, Rpn2, Mroh8, Ghrh, Blcap, Lbp, Gm25187, Actr5, Sack1d, ENSMUSG00000104628, Gm826, Mafb, Gm14221, Plcg1, Zhx3, Emilin3, L3mbtl1, Ift52, Mybl2, ENSMUSG00000096635,
Oser1, ENSMUSG00000099632, ENSMUSG00000053353, Fitm2, Serinc3, 0610039K10Rik, Ada, Ccn5, Tomm34, Stk4, Rbpjl, Matn4, Sys1, Dbndd2, Pigt, Wfdc2, Wfdc3, Ube2c, ENSMUSG00000086453, Acot8, Zswim3, Zswim1, Spata25, Ctsa, Neurl2,
Pcif1, Ncoa5, Slc35h1, Eya2, ENSMUSG00000085274, Zmynd8, Gm11465, Ncoa3, Gm11464, Sulf2, ENSMUSG00000085618, Prex1, Arfgef2, Stau1, Znfx1, Zfas1, Gm25878, ENSMUSG00000098430, Rnf114, Spata2, Ube2v1, Cebpb, A530013C23Rik, Gm14321, Gm52960,
ENSMUSG00000087648, Atp9a, Sall4, Zfp64, Tshz2, Gm14637, Dok5, Mims2, Tfap2c, Bmp7, Rae1, Rbm38, Vapb, Npepl1, Gnas, Atp5f1e, Prelid3b, Ppp1r3d, Fam217b, Cdh4, Lsm14b, Psma7, Ss18l1, Osbpl2, Adrm1,
Lama5, Rps21, Mir3091, Slco4a1, Mrgbp, Ogfr, Dido1, Arfgap1, Fndc11, Helz2, Zgpat, Arfrp1, Slc2a4rg-ps, Tpd52l2, Dnajc5, Uckl1, Zfp512b, Samd10, Tcea2, Rgs19, Polr3k, Pex2, Pkia, Zc2hc1a, Hey1,
Zfp704, Pag1, Zfand1, Chmp4c, Snx16, Rbis, Ca13, Mtfr1, Pde7a, ENSMUSG00000048106, Hltf, Tbl1xr1, Gm43672, Naaladl2, Gm42774, Ect2, 1700125G22Rik, Nceh1, Fndc3b, Pld1, ENSMUSG00000065361, ENSMUSG00000102505, Mynn, Lrrc31, Sec62,
ENSMUSG00000097786, Gpr160, Phc3, Prkci, Skil, Mfn1, Actl6a, Ttc14, Atp11b, Dcun1d1, ENSMUSG00000085655, Mccc1, Mccc1os, Anxa5, 1810062G17Rik, Mir7009, Ccna2, Spry1, Gm42922, Gm5148, Gm42753, Ankrd50, Hspa4l, Mfsd8, Abhd18,
Gm2011, Larp1b, Pgrmc2, ENSMUSG00000105258, ENSMUSG00000105297, Platr4, Jade1, ENSMUSG00000103843, D3Ertd751e, Sclt1, Pcdh10, 2610316D01Rik, Pcdh18, Slc7a11, Gm29230, 4930577N17Rik, Elf2, Ndufc1, Naa15, Rab33b, Gm38160, Setd7, 5031434O11Rik, ENSMUSG00000103284, Maml3,
Gm30074, Gm37170, Foxo1, Gm30292, Lhfpl6, Gm42901, Frem2, Postn, Exosc8, Alg5, Smad9, Rfxap, Spart, Tm4sf1, ENSMUSG00000083538, Rnf13, Pfn2, ENSMUSG00000105003, 1700007F19Rik, ENSMUSG00000104586, Tsc22d2, Serp1, Eif2a, Selenot, Siah2,
4930593A02Rik, Gpr87, Igsf10, Gm38186, Mbnl1, P2ry1, Dhx36, Slc33a1, Gm26850, Gmps, Ssr3, ENSMUSG00000048916, 4931440P22Rik, Mir8120, Shox2, Rsrc1, ENSMUSG00000103718, Schip1, Ift80, Smc4, Trim59, Pdcd10, Serpini1, Gm37685, Golim4,
Rapgef2, 6430573P05Rik, Ppid, Etfdh, 4930579G24Rik, Gask1b, ENSMUSG00000102191, Lrat, Rbm46os, Plrg1, Tlr2, Tmem131l, Mnd1, Trim2, Fhdc1, ENSMUSG00000074513, Fbxw7, Gatb, ENSMUSG00000085527, Glt28d2, Gm37240, ENSMUSG00000106508, Sh3d19, Lrba, Cd1d1,
Kirrel1, Lrrc71, Prcc, Hdgf, Mrpl24, Mettl25b, Isg20l2, Crabp2, Nes, Naxe, Iqgap3, Mef2d, 1700113A16Rik, Rhbg, Cct3, Tsacc, Glmp, Tmem79, Smg5, Paqr6, Pmf1, Slc25a44, Sema4a, Lmna, Rab25,
Ubqln4, Lamtor2, Ssr2, Arhgef2, ENSMUSG00000093390, Rxfp4, Khdc4, Gm43714, Msto1, Rusc1, Thbs3, Mtx1, Muc1, Krtcap2, Trim46, Slc50a1, Efna1, Efna3, Efna4, ENSMUSG00000097004, Adam15, Zbtb7b, Gm15417, Flad1, Pygo2,
Pmvk, Adar, Chrnb2, Ube2q1, 4632404H12Rik, Gm55835, Il6ra, Gm42809, Atp8b2, Hax1, Gm19710, Tpm3, Rab13, Jtb, Creb3l4, Slc39a1, Dennd4b, Gatad2b, ENSMUSG00000105350, Slc27a3, Ints3, Npr1, Chtop, S100a13, S100a1,
S100a14, S100a16, S100a3, S100a2, Gm42674, S100a4, S100a6, ENSMUSG00000105476, Sprr1a, Kplce, ENSMUSG00000104135, S100a11, Them4, Them5, Rorc, Gm38411, Mrpl9, Oaz3, Tuft1, ENSMUSG00000085250, Gm15264, Pogz, Gm26279, Selenbp1, Rfx5,
Pi4kb, Zfp687, ENSMUSG00000085956, Psmd4, Pip5k1a, Vps72, Tmod4, Tnfaip8l2, Sema6c, Gabpb2, Gm16740, Cdc42se1, Mllt11, Prune1, Mindy1, Cers2, ENSMUSG00000093424, Arnt, Golph3l, Gm42671, Ensa, Mcl1, Adamtsl4, Mir7014, Ecm1,
Rprd2, Prpf3, Gm26594, Ciart, Aph1a, Vps45, Otud7b, Bola1, H2bc21, H2ac20, ENSMUSG00000106431, H2ac18, Gm20634, ENSMUSG00000105610, H4c14, Gm38227, ENSMUSG00000064796, Gm21960, Terc, Txnip, ENSMUSG00000087610, Polr3gl, Pex11b, Gm42957, Ankrd35,
Pias3, Rnf115, Polr3c, Gphr, Gja5, Chd1l, Gm43075, Sec22b, Gm15999, Notch2, Hmgcs2, Phgdh, Wars2, Gdap2, Wdr3, Gm42938, Gm42941, Atp1a1, Gm43135, Slc22a15, Vangl1, Tspan2, Tspan2os, Sike1, Csde1,
Gm43063, Dennd2c, Bcas2, Trim33, Magi3, ENSMUSG00000084653, Slc16a1, Rhoc, Mov10, St7l, Capza1, ENSMUSG00000105355, Cttnbp2nl, Ddx20, Inka2, Dennd2d, Dram2, Cept1, Lrif1, A630076J17Rik, Rbm15, Kcnc4, Ahcyl1, Csf1, Gm12489,
Gstm7, Gstm6, Gstm1, Gstm4, Ampd2, Gm12500, Amigo1, Cyb561d1, Atxn7l2, Psma5, ENSMUSG00000085102, Sort1, Cfap276, Elapor1, ENSMUSG00000088185, Gm43435, Taf13, Wdr47, Clcc1, Stxbp3, Prpf38b, Prmt6, ENSMUSG00000105509, Cdc14a, Dbt,
Palmd, 4930455H04Rik, Snx7, Dpyd, Tlcd4, Alg14, Cnn3, F3, Gm43823, Abcd3, Dnttip2, ENSMUSG00000057359, Mir760, ENSMUSG00000105057, Bcar3, Gm42836, Fnbp1l, Arln, 4933405D12Rik, Usp53, Sec24d, Snora24, ENSMUSG00000104960, Camk2d, Larp7,
Zgrf1, Ap1ar, Gm43653, ENSMUSG00000105550, Fam241a, Mcub, Gm43349, Lef1, Hadh, Aimp1, Tbck, Npnt, Gm42873, Ppa2, Gm43254, Cxxc4, Cenpe, Slc9b2, Cisd2, Ube2d3, 4930539J05Rik, Manba, Nfkb1, Slc39a8, Ppp3ca,
H2az1, Dnajb14, Gm43691, Eif4e, Mir1956, Tspan5, Rap1gds1, Stpg2, Bmpr1b, Pdlim5, Kyat3, Gtf2b, Pkn2, 9530052C20Rik, Gm43646, Gm42705, Gm43445, Lmo4, ENSMUSG00000064960, Sh3glb1, Znhit6, Ccn1, ENSMUSG00000097183, Ddah1, Bcl10,
2410004B18Rik, Syde2, Dnai3, Ctbs, Rpf1, Prkacb, Ttll7, ENSMUSG00000105698, Fubp1, Dnajb4, Nexn, Zzz3, St6galnac3, Rabggtb, ENSMUSG00000064731, ENSMUSG00000065463, Gm24494, Acadm, Zranb2, ENSMUSG00000105834, Ptger3, 1810013D15Rik, Cth, Ankrd13c, Srsf11,
Wls, Tmem68, Tgs1, Rps20, Gm24016, Plag1, Chchd7, Sdr16c5, Bpnt2, Ubxn2b, Sdcbp, Nsmaf, 8430436N08Rik, Chd7, Asph, ENSMUSG00000092724, Cfap418, ENSMUSG00000106355, Plekhf2, Trp53inp1, Ccne2, Dpy19l4, Esrp1, Rad54b, Pdp1,
1700123M08Rik, Triqk, Otud6b, Pip4p2, Tmem64, ENSMUSG00000084408, Osgin2, Rmdn1, Wwp1, 4930480G23Rik, Ttpa, Ggh, Nkain3, Ccnc, Usp45, Pnisr, Fbxl4, Pou3f2, Mms22l, Ufl1, Map3k7, Bach2, Casp8ap2, Mdn1, Pm20d2,
Pnrc1, Rngtt, Gm11934, Cnr1, Spaca1, Rars2, Orc3, Smim8, C9orf72, ENSMUSG00000084828, Aco1, Rigi, Tzmp1, Topors, Ndufb6, Dnaja1, Mir207, ENSMUSG00000094959, ENSMUSG00000095871, Mir5123, B4galt1, Bag1, Chmp5, Nfx1, Gm25637,
Aqp3, Ubap2, Dcaf12, Ubap1, Kif24, Nudt2, Enho, Gm12406, Rpp25l, Sigmar1, Galt, Il11ra1, Ccl27a, Dnajb5, Vcp, Fancg, Pigo, Stoml2, Atosb, ENSMUSG00000096974, Rusc2, Tesk1, Sit1, Ccdc107, Rmrp,
Ca9, ENSMUSG00000087142, Tpm2, ENSMUSG00000092675, Hint2, Fam221b, Tmem8b, Hrct1, Clta, Rnf38, Grhpr, Zbtb5, Frmpd1, Frmpd1os, Dcaf10, Slc25a51, ENSMUSG00000088892, Shb, Gm22055, Gm12411, Gm829, ENSMUSG00000085876, Ncbp1, Tstd2, Trmo,
Nans, Coro2a, Tbc1d2, Alg2, Sec61b, Zfp189, Mrpl50, Pgap4, Rnf20, Smc2, Smc2os, Nipsnap3b, Abca1, Slc44a1, Fktn, Zfp462, ENSMUSG00000082613, Elp1, Abitram, Ctnnal1, Tmem245, Ptpn3, Pakap, D630039A03Rik, Lpar1,
Ecpas, Ptgr1, Dnajc25, ENSMUSG00000092345, Ugcg, Susd1, Ptbp3, ENSMUSG00000046145, Inip, Snx30, Gm12543, Slc31a2, Slc31a1, Fkbp15, Prpf4, Cdc26, Rnf183, Hdhd3, Col27a1, Whrn, Atp6v1g1, Tnfsf15, Tnc, Megf9, Tle1,
C630043F03Rik, Gm5860, Gm11264, Gm11266, ENSMUSG00000084851, Ttc39b, Ccdc171, Bnc2, Adamtsl1, Rraga, Haus6, Dennd4c, Rps6, Mllt3, Gm12631, Focad, Klhl9, Gm26566, Gm49890, Mtap, Gm12607, Tusc1, Caap1, Mysm1, ENSMUSG00000086251,
ENSMUSG00000052767, Jun, Junos, Gm28096, Gm12708, ENSMUSG00000085835, Hook1, 9530080O11Rik, Cyp2j9, 0610025J13Rik, Tm2d1, ENSMUSG00000088548, ENSMUSG00000076294, Dock7, Alg6, Pgm1, Raver2, Jak1, E130102H24Rik, Gm12795, Ak4, Leprot, Pde4b, Dynlt5, Mier1,
Dnai4, Slc35d1, Oma1, Prkaa2, Usp24, Dhcr24, Ttc22, Acot11, Gm12746, Ssbp3, Cyb5rl, Mrpl37, Tmem59, Tceanc2, Lrrc42, Ift25, Cpt2, Podn, Scp2, Coa7, Orc1, Prpf38a, Txndc12, Btf3l4, Kti12,
Osbpl9, Rnf11, Cdkn2c, Faf1, Dmrta2, ENSMUSG00000085256, Bend5, Skint4, Trabd2b, Foxe3, Stil, Tal1, Pdzk1ip1, Cyp4b1, ENSMUSG00000082043, Efcab14, Atpaf1, Mknk1, Dmbx1, Nsun4, Lrrc41, Uqcrh, Rad54l, Lurap1, ENSMUSG00000028700,
Tspan1, Gm12951, ENSMUSG00000028698, Ipp, Gpbp1l1, Ccdc17, Nasp, Prdx1, Mutyh, Toe1, Hpdl, Urod, Hectd3, Eif2b3, Dynlt4, Plk3, Rps8, Gm26330, Snord38a, Snord55, Kif2c, Tmem53, Armh1, Rnf220, Eri3,
Slc6a9, Ipo13, Kdm4a, Med8, Szt2, Elovl1, Tmem125, Ebna1bp2, Cfap57, Lao1, Tmem269, P3h1, AU022252, Ppih, Ppcs, Zmynd12, Foxj3, Frg2f1, Guca2a, Edn2, Ctps1, Cited4, Nfyc, Zfp69, Smap2,
Zmpste24, Rlf, Cap1, Mycl, Ppie, Pabpc4, Bmp8a, Macf1, Mir6398, ENSMUSG00000087307, Ndufs5, Akirin1, Rhbdl2, Rragc, Gm12905, Pou3f1, ENSMUSG00000098760, Utp11, Sf3a3, Inpp5b, Gm12915, Yrdc, 1110065P20Rik, Meaf6, Gm12932,
Mrps15, Stk40, Eva1b, Mnmip1, Map7d1, Col8a2, Adprs, Tekt2, Ago3, Ago1, Clspn, Tfap2e, AU040320, Ncdn, Zmym4, Sfpq, Zmym6, Tmem35b, Smim12, Gjb3, Gjb4, Gjb5, Rbbp4, Zbtb8os, Ptpru,
Mecr, Srsf4, Tmem200b, Gm12992, Gm50475, Epb41, ENSMUSG00000070717, Taf12, Trnau1ap, Phactr4, Med18, Sesn2, Gm12981, Atp5if1, Gm12999, Smpdl3b, Rpa2, Ppp1r8, Stx12, Gm13033, Fgr, Ahdc1, Wasf2, Sytl1, Wdtc1,
Tent5b, Trnp1, Kdf1, Gpatch3, Gpn2, Sfn, Pigv, Gm29942, Rps6ka1, Hmgn2, Dhdds, Crybg2, Ubxn11, Sh3bgrl3, Cep85, Cnksr1, Gm30191, Pdik1l, Trim63, Extl1, Pafah2, Stmn1, ENSMUSG00000092812, Aunip, Mtfr1l,
Man1c1, Ldlrap1, Maco1, Syf2, Clic4, ENSMUSG00000087270, ENSMUSG00000085002, Gm12982, Rcan3, Nipal3, Il22ra1, Srsf10, Pnrc2, Hmgcl, Gale, Pithd1, ENSMUSG00000059291, Asap3, Tcea3, Zfp46, Hnrnpr, Luzp1, Cdc42, Gm13010, Hspg2,
Usp48, Rap1gap, Ece1, Eif4g3, Hp1bp3, Ddost, Pink1, ENSMUSG00000098364, Mul1, Otud3, Tmco4, Htr6, Nbl1, Micos10, Iffo2, Aldh4a1, Arhgef10l, ENSMUSG00000086159, Rcc2, Atp13a2, Szrd1, ENSMUSG00000103366, Arhgef19, ENSMUSG00000085395, Epha2,
Zbtb17, Plekhm2, Ddi2, Dnajc16, Casp9, Ctrc, Fhad1, Tmem51, Tmem51os1, Gm13062, Kazn, Prdm2, ENSMUSG00000028590, Dhrs3, Vps13d, Thap3, Phf13, Gm9768, Zbtb48, Plekhg5, Espn, Acot7, Gpr153, Hes3, Rpl22,
Kcnab2, Nphp4, A430005L14Rik, Dffb, Cep104, Smim1, Tprg1l, ENSMUSG00000081276, Arhgef16, Prxl2b, Pank4, Plch2, Rer1, Morn1, Ski, Faap20, Tmem52, Gnb1, Nadk, Slc35e2, Cdk11b, Gm16023, Mib2, Fndc10, Tmem240,
1500002C15Rik, Atad3a, Atad3aos, Mrpl20, Ccnl2, Mxra8, Mxra8os, Dvl1, Acap3, Pusl1, Ube2j2, C1qtnf12, Sdf4, B3galt6, Tnfrsf4, Tnfrsf18, Gm16008, Ttll10, Mir200a, Mir200b, Gm13648, 9430015G10Rik, Rnf223, AW011738, Plekhn1,
Cdk6, Pex1, Rbm48, Krit1, Ankib1, Cyp51, Cldn12, Gm43478, Steap4, ENSMUSG00000105068, Sri, Abcb1b, Gm5106, ENSMUSG00000114430, Tmem243, Dmtf1, Gm42828, Sema3d, Sema3e, ENSMUSG00000085352, Sema3c, Gnai1, Gm29254, Rsbn1l, A630072M18Rik,
Ptpn12, Fam185a, Ccdc146, Armc10, Fbxl13, Napepld, Psmc2, Dnajc2, Orc5, 6030443J06Rik, ENSMUSG00000106269, 5031425E22Rik, ENSMUSG00000088359, Gm43566, Rint1, ENSMUSG00000118576, Hycc1, Klhl7, Nup42, Abcb8, Cdk5, Slc4a2, Agap3, ENSMUSG00000104190, Asb10,
Smarcd3, Nub1, Rheb, Prkag2, 2900005J15Rik, Kmt2c, 1700096K18Rik, Xrcc2, Actr3b, Paxip1, Insig1, Gm26608, Rbm33, Rnf32, Nom1, Ube3c, Il6, Hadha, Hadhb, Mir1960, Slc35f6, Mir5625, Tmem214, Agbl5, Ost4,
Khk, Abhd1, Preb, Slc5a6, Atraid, Slc30a3, Gm9924, Mpv17, Zfp513, Nrbp1, Gm9970, Krtcap3, Ift172, Gm43809, Rbks, Babam2, Fosl2, ENSMUSG00000107220, Plb1, Ppp1cb, Gm43312, Yes1, ENSMUSG00000107277, Gm43852, Pisd,
Prr14l, Depdc5, Ywhah, Ctbp1, Gm43851, Fam53a, ENSMUSG00000097271, Fgfr3, ENSMUSG00000106896, Letm1, Nsd2, Nelfa, Poln, Haus3, Mxd4, Rnf4, Fam193a, Tnip2, Sh3bp2, Nop14, Grk4, Htt, Rgs12, Gm43791, Lrpap1,
4930478P22Rik, Acox3, Sh3tc1, Ablim2, Afap1, Psapl1, Sorcs2, Grpel1, 2210406O10Rik, Tada2b, Cfap184, Tbc1d14, D5Ertd579e, Bloc1s4, Gm43701, Mrfap1, Man2b2, Wfs1, Msx1, Stx18, Zbtb49, Lyar, Tmem128, Slc2a9, Wdr1,
Rab28, Gm42552, Gm43021, Fbxl5, Gm43182, Bst1, Gm43184, Gm43183, Fgfbp1, Tapt1, Gm42984, Lap3, Med28, Lcorl, ENSMUSG00000105459, Adgra3, Gm42460, ENSMUSG00000095857, Dhx15, 9230114K14Rik, Ccdc149, Anapc4, 5033403H07Rik, Smim20, ENSMUSG00000077696,
ENSMUSG00000106808, Gm10441, Tbc1d19, Stim2, Pcdh7, 4932441J04Rik, Rell1, 5830416I19Rik, Gm43837, Gm42565, Gm42564, Klf3, ENSMUSG00000106205, Wdr19, Ugdh, Ube2k, Gm42725, Pds5a, N4bp2, ENSMUSG00000106978, Rbm47, Gm26725, Gm43795, Apbb2, Limch1,
Gm43282, Tmem33, Gm40314, Slc30a9, Gm42466, Atp8a1, Gm5108, Gnpda2, Commd8, Nfxl1, Nipal1, Tec, 1700071G01Rik, Fryl, Gm42734, Ociad1, Cwh43, Sgcb, Gm43799, Usp46, Snora26, Dancr, Gm43416, Rasl11b, Scfd2,
Fip1l1, Lnx1, ENSMUSG00000085657, Gm42802, Gm42803, Srd5a3, Tmem165, Clock, Gm7467, Cep135, Srp72, Spmap2l, Polr2b, Noa1, Igfbp7, Cenpc1, Uba6, Utp3, Rufy3, Grsf1, Mob1b, Dck, Cox18, Ankrd17, Gm9958,
Rassf6, Cxcl1, Mthfd2l, Epgn, Rchy1, Thap6, Cdkl2, G3bp2, Naaa, Sdad1, Scarb2, Stbd1, Shroom3, Septin11, Gm43173, 2010109A12Rik, Ccni, Ccng2, Cnot6l, Mrpl1, Fras1, Gm43144, Bmp2k, Gm9484, Paqr3,
ENSMUSG00000045238, ENSMUSG00000089809, ENSMUSG00000087791, Vamp9, Hnrnpd, Enoph1, Hnrnpdl, Sec31a, ENSMUSG00000098711, 5430416N02Rik, ENSMUSG00000098793, Gm42690, Lin54, Cops4, ENSMUSG00000087786, Coq2, Mrps18c, Helq, Gm43511, Cds1, Arhgap24, Ptpn13, Slc10a6, Aff1, Hsd17b11,
Nudt9, Gm43545, Thoc2l, Lrrc8b, Lrrc8d, Zfp644, Gm28039, Tgfbr3, Gm26692, ENSMUSG00000105421, Gfi1, Gm43592, Rpl5, Dr1, Atp5me, ENSMUSG00000118523, Slc49a3, Pcgf3, Tmem175, Gak, Dgkq, Idua, Fgfrl1, Gm35315, Plcxd1,
Gtpbp6, Chfr, Golga3, ENSMUSG00000086247, Ankle2, ENSMUSG00000104970, Pgam5, Pole, Pxmp2, Fbrsl1, Pus1, Ulk1, Chek2, Hscb, Pitpnb, ENSMUSG00000099219, Gm27680, E130006D01Rik, Tpst2, 2900026A02Rik, Lhfpl7, Gm43353, Mir7229, Aym1, 1700069L16Rik,
Coro1c, Gm42797, Alkbh2, Ung, Trpv4, Gltp, Tchp, Ankrd13a, 4930515G01Rik, Oasl1, Gm13822, 2210016L21Rik, Sppl3, Acads, Unc119b, Pop5, Rnf10, Dynll1, ENSMUSG00000086368, ENSMUSG00000094377, ENSMUSG00000096243, ENSMUSG00000081282, Pxn, ENSMUSG00000086849, Rplp0,
Bicdl1, Cit, Gm13838, Hspb8, Gm42853, Suds3, ENSMUSG00000086047, Wsb2, Fbxw8, Spring1, Rnft2, ENSMUSG00000093041, Tbx3, Rbm19, Plbd2, Slc8b1, Drc10, Tpcn1, Ddx54, Rita1, Rasal1, Gm15749, Rpl6, Gm26205, Trafd1,
Gm42020, Tmem116, Erp29, Acad12, Atxn2, Sh2b3, Pheta1, ENSMUSG00000104719, Ppp1cc, Pptc7, Gm15842, Vps29, Rad9b, Fam216a, Gpn3, Atp2a2, Ift81, P2rx7, P2rx4, Camkk2, Gm43684, Rnf34, Kdm2b, A930024E05Rik, Orai1,
ENSMUSG00000106555, Tmem120b, Rhof, Gm38102, AI480526, 4932422M17Rik, Psmd9, Bcl7a, ENSMUSG00000087336, Mlxip, Gm15747, Gm15751, Clip1, Gm42651, Zcchc8, Kntc1, Rsrc2, Denr, Ccdc62, Vps37b, ENSMUSG00000106261, Abcb9, Ogfod2, ENSMUSG00000085433, Pitpnm2,
Cdk2ap1, Kmt5a, Snrnp35, Tmed2, Gtf2h3, Eif2b1, Zfp664, Gm42838, Ncor2, Ubc, Gm10382, Dhx37, Gm43752, Aacs, Slc15a4, Gm43474, Fzd10os, Fzd10, Adgrd1, Sfswap, ENSMUSG00000104873, Mmp17, Psph, Chchd2, Chchd2l2,
Gusb, Tpst1, Kctd7, Rabgef1, Ndufa12-ps, Tmem248, Gm6598, Tyw1, Auts2, Gm43483, ENSMUSG00000106570, Castor2, Gm15627, Rcc1l, B230377A18Rik, Gtf2ird2, Gtf2ird1, Gm42882, Clip2, Gm42884, Mir7228, Eif4h, ENSMUSG00000072573, Limk1, Eln,
ENSMUSG00000107318, Wbscr25, Abhd11, Gm43372, Bud23, Dnajc30, Vps37d, Mlxipl, Tbl2, Bcl7b, Baz1b, ENSMUSG00000106913, Hip1, Rhbdd2, Por, Styxl1, Mdh2, Hspb1, Ywhag, Ssc4d, Polr2j, Lrwd1, Alkbh4, Prkrip1, Mir721,
Fis1, Ap1s1, Serpine1, Gm42456, Srrt, Pop7, 9130604C24Rik, ENSMUSG00000106237, Gnb2, ENSMUSG00000090873, Epo, Mospd3, ENSMUSG00000105408, ENSMUSG00000029720, Fbxo24, Lrch4, Agfg2, Nyap1, Spacdr, Zscan21, Cops6, Ap4m1, Mcm7, Cnpy4, Taf6,
Trappc14, 6330418K02Rik, Gal3st4, Gpc2, Stag3, Gm43720, Zfp157, Zfp68, Gm42815, A430033K04Rik, Fam20c, Pdgfa, 6330403L08Rik, Dnaaf5, Get4, Cox19, Cyp2w1, Gpr146, Chlsn, Micall2, Mafk, ENSMUSG00000064694, Mrm2, Nudt1, Eif3b,
Chst12, Ttyh3, Iqce, Ap5z1, Wipi2, ENSMUSG00000097559, Fbxl18, Actb, Zfp12, Ints15, Gm42501, Grid2ip, Kdelr2, Gm20635, Daglb, Gm42502, Rac1, Fam220a, Smim10l3, Cyth3, Usp42, ENSMUSG00000097287, Aimp2, ENSMUSG00000079109, Lmtk2,
Bhlha15, Baiap2l1, Dmrt1i, Smurf1, Arpc1a, Arpc1b, Pdap1, Bud31, Ptcd1, Cpsf4, Zkscan5, Zfp655, Rnf6, Cdk8, Usp12, Rasl11a, Gtf3a, Mtif3, Lnx2, Polr1d, Gsx1, Pan3, Pomp, Slc46a3, 2210417A02Rik,
Gm42791, 5930430L01Rik, Gm15406, Gm15408, Hmgb1, Gm42787, Gm42788, Uspl1, Mm2pr, Medag, Gm15997, Hsph1, B3glct, Fry, Gm42531, Gm43690, N4bp2l2, Pds5b, Stard13, ENSMUSG00000097321, Bet1, Gm37883, Pon3, Pon2, Pdk4,
Slc25a13, Sem1, Sdhaf3, Gm26774, Asns, Gm43962, Rpa3, Umad1, Gm45062, Glcci1, Ica1, Coxfa4, Tmem168, Samtor, Foxp2, Mdfic, Gm43924, Tes, Gm15473, D830026I12Rik, Cav2, Cav1, Met, Lsm8, ENSMUSG00000106874,
Ing3, Cped1, Wnt16, Fam3c, Iqub, Ndufa5, Asb15, Wasl, Gpr37, Snd1, Lrrc4, Lep, Prrt4, Impdh1, Calu, Ccdc136, ENSMUSG00000092956, ENSMUSG00000104796, Flnc, Atp6v1f, Tnpo3, Smo, Ahcyl2, Smkr-ps, Nrf1,
ENSMUSG00000087846, Klhdc10, Tmem209, Ssmem1, Cpa4, Cep41, Copg2, ENSMUSG00000085321, Gm13833, Lncpint, Mkln1, Mkln1os, Plxna4, Chchd3, Exoc4, Akr1b1, Akr1b8, Akr1b10, Bpgm, Cald1, Agbl3, Cyren, Cnot4, Fam180a, 1700065J11Rik,
Ptn, Creb3l2, Trim24, D630045J12Rik, Zc3hav1l, Ubn2, Luc7l2, Klrg2, Hipk2, 1700025N23Rik, Parp12, 4930599N23Rik, Ndufb2, Gm16272, Mrps33, Agk, Ssbp1, Trbj1-1, Trbj1-2, Trbj1-3, Trbj1-4, Trbj1-5, Trbj1-6, Trbj1-7, ENSMUSG00000076490,
Trbj2-1, Trbj2-2, Trbj2-3, Trbj2-4, Trbj2-5, Trbj2-7, Trbj2-6, Trbv31, Ephb6, Trpv6, Gstk1, Tmem139, ENSMUSG00000065206, Zyx, Gm44284, Epha1, Tas2r143, Tcaf2, Tcaf1, Arhgef5, Gm44731, Cul1, ENSMUSG00000052241, Ezh2, Pdia4,
Zfp398, Zfp212, Zfp956, Zfp746, Krabd3, Gm16630, Zfp467, Zfp862-ps, Atp6v0e2, 1700026J14Rik, Lrrc61, Repin1, Gm44965, Zfp775, Tmem176a, Tmem176b, Igf2bp3, Tra2a, Ccdc126, Fam221a, Osbpl3, Spmip4, Mir148a, ENSMUSG00000108236, Hnrnpa2b1,
Cbx3, Snx10, ENSMUSG00000108145, Skap2, Gm44077, Hoxa1, Hotairm1, ENSMUSG00000098537, ENSMUSG00000099068, Hoxaas2, Gm29430, Hoxa5, Hoxa6, Hoxa3, Gm28308, Hoxa7, Evx1, Tax1bp1, Gm43966, Jazf1, Creb5, Gm16499, Tril, Fkbp14, Plekha8,
Mturn, Gm28402, Nod1, Gars1, Mindy4, Ghrhr, Kbtbd2, ENSMUSG00000108080, Fkbp9, Nt5c3, Vmn1r4, Ppm1k, Pyurf, Lancl2, Vopp1, Fam13a, Gprin3, Smarcad1, Prdm5, ENSMUSG00000085689, Gng12, ENSMUSG00000053442, Gadd45a, Serbp1, Gm42889,
Rpia, Rpl34-ps1, Thnsl2, Rmnd5a, Rnf103, Kdm3a, Polr1a, Ptcd3, Tmem150a, Ggcx, Capg, Retsat, Elmod3, Dnah6, ENSMUSG00000107440, Suclg1, ENSMUSG00000107467, Gcfc2, Tacr1, Pole4, Aup1, Htra2, Pcgf1, Mrpl53, ENSMUSG00000087578
